GO term: phospholipid scramblase activity
Species: Arabidopsis thaliana
Database: Gene Ontology annotations
Description: Catalysis of the movement of phospholipids from one membrane bilayer leaflet to the other, by an ATP-independent mechanism.
Identifier: GO:0017128
Parent terms: is a intramembrane lipid carrier activity
Aspect: molecular function
Evidence codes: IBA biological aspect of ancestor; IEA electronic annotation

Genes annotated directly (4):
- APG9 (autophagy 9 (APG9)): enables, IBA
- AT2G04940 (scramblase-like protein): enables, IEA; IBA
- KMS1 (SNARE associated Golgi protein family): enables, IBA
- KMS2 (vacuole membrane-like protein): enables, IBA
